Regulator: MED12 (mediator complex subunit 12)
Organism: Homo sapiens
Source: RegNetwork

Targets (9):
- CDK8 (cyclin dependent kinase 8)
- LYST (lysosomal trafficking regulator)
- MED1 (mediator complex subunit 1)
- MED12 (mediator complex subunit 12)
- MED13 (mediator complex subunit 13)
- MED26 (mediator complex subunit 26)
- MED8 (mediator complex subunit 8)
- MED9 (mediator complex subunit 9)
- SOX9 (SRY-box transcription factor 9)
